Organism: Candida dubliniensis CD36
Source: Gene Ontology annotations
Aspect: molecular function
Evidence codes: IEA electronic annotation

Genes annotated directly (3):
- CD36_03160 (chromatin-remodeling ATPase): enables, IEA
- CD36_06840 (chromatin-remodeling ATPase): enables, IEA
- ISW2 (DNA translocase): enables, IEA

GO term: nucleosome binding
Binding to a nucleosome, a complex comprised of DNA wound around a multisubunit core and associated proteins, which forms the primary packing unit of DNA into higher order structures.
Identifier: GO:0031491
Parent terms: is a chromatin binding; is a protein-containing complex binding
